Synaptic term: postsynaptic endocytic zone membrane
Species: Homo sapiens
Database: SynGO
GO term: GO:0098844

Annotated genes (2):
- DNM3 (dynamin 3): PMID 17880892 (intacttissue, cultneuron, em, confocal, overexpression, antibody)
- RAB5A (RAB5A, member RAS oncogene family): PMID 15629704 (intacttissue, cultneuron, em, confocal, overexpression, antibody)
